Organism: Arabidopsis thaliana
Source: Gene Ontology annotations
Aspect: molecular function
Evidence codes: IBA biological aspect of ancestor; IDA direct assay; IEA electronic annotation; IMP mutant phenotype; ISS sequence or structural similarity

Genes annotated directly (8):
- CRY2 (cryptochrome 2): enables, IEA; ISS PMID:11493548
- PHOT2 (phototropin 2): enables, IMP PMID:16507089; IEA
- ZTL (Galactose oxidase/kelch repeat superfamily protein): enables, IDA PMID:17704763; IBA
- LKP2 (LOV KELCH protein 2): enables, IBA
- CRY1 (cryptochrome 1): enables, IDA PMID:30242037; IMP PMID:8953250; IEA
- AT3G06630 (protein kinase family protein): enables, IEA
- FKF1 (flavin-binding, kelch repeat, f box 1): enables, IBA
- PHOT1 (phototropin 1): enables, IDA PMID:9831559; IEA

GO term: blue light photoreceptor activity
The function of absorbing and responding to electromagnetic radiation with a wavelength of approximately 400-470nm. The response may involve a change in conformation.
Identifier: GO:0009882
Parent terms: is a photoreceptor activity
